facial nerve structural organization
Homo sapiens, Harmonizome dataset GO Biological Process Annotations 2015

The process that contributes to the act of creating the structural organization of the facial nerve. This process pertains to the physical shaping of a rudimentary structure. This sensory and motor nerve supplies the muscles of facial expression and the expression and taste at the anterior two-thirds of the tongue. The principal branches are the superficial opthalmic, buccal, palatine and hyomandibular. The main trunk synapses within pterygopalatine ganglion in the parotid gland and this ganglion then gives of nerve branches which supply the lacrimal gland and the mucous secreting glands of the nasal and oral cavities. (Gene Ontology, GO_0021612)

Link: http://amigo.geneontology.org/amigo/term/GO:0021612
Set type: biological process

Genes (9):
- EGR2 (early growth response 2)
- HOXA1 (homeobox A1)
- HOXB1 (homeobox B1)
- HOXB2 (homeobox B2)
- NRP1 (neuropilin 1)
- PLXNA3 (plexin A3)
- PLXNA4 (plexin A4)
- SEMA3A (semaphorin 3A)
- SEMA3F (semaphorin 3F)
